dystransthyretinemic hyperthyroxinemia
Homo sapiens, Alliance of Genome Resources disease annotations

A hyperthyroxinemia that is characterized by an increased affinity for thyroxine (T4) by transthyretin in clinically euthyroid individuals and that has material basis in heterozygous mutation in the TTR gene on chromosome 18q12.

Identifier: DOID:0080219
Synonyms: DTTRH; dysprealbuminemic hyperthyroxinemia; dystransthyretinemic euthyroidal hyperthyroxinemia; euthryroidal hyperthyroxinemia 2
Parent terms: is a autosomal dominant disease; is a hyperthyroxinemia
Evidence codes: IAGP association of genotype and phenotype

Associated genes (1):
- TTR (transthyretin): implicated, IAGP
